Kinase: HIPK2 (homeodomain interacting protein kinase 2)
Organism: Homo sapiens
Source: KEA3, PhosD.All library
Content: substrates predicted by PhosD

Predicted substrates (358):
NCOR2, HIC1, ZBTB2, MAPK3, MAPK1, WT1, CDK9, TRRAP, MAPK10, CHFR, TOPORS, WIZ, TTK, PBX1, CDYL, CLK3, UHRF2, RNF34, RPS6KA3, YY1, SATB2, GSK3B, PPFIBP1, FOXO1, JUN,
MKRN1, ATM, JAK1, TRIM33, FOXP2, ZMYND11, ZBTB18, BRCA1, RFFL, GLIS2, MDH1, NLK, CHEK1, KLF12, PPM1D, PHC3, TRIM69, MNAT1, CUL4B, ZEB1, CEBPD, KLF4, RBX1, ZNF385A, RCHY1,
PHF1, STUB1, CTBP1, CDK1, NFKB1, ZNF668, COPS3, CDK5, ERBB4, RPS6KA4, VRK2, NKX2-5, HOXB1, ZBTB4, POU2F1, PRKACA, E2F1, VRK1, RNF213, UBE4B, DAPK3, GFI1, HDAC6, NUAK1, ING2,
CSNK1D, ZNF676, ING1, ZBTB16, PHKG2, ABL1, PHF20, SMARCC1, IGF1R, PAX6, CXXC1, RFWD3, MAPK14, CEBPG, WWOX, ZNF420, ZKSCAN7, SNAI2, RUNX3, TRIM28, NKX3-1, ADH5, MAPK9, CUL1, MDM4,
ZFPM2, CHUK, TRAF6, GTF2F2, SUV39H2, ING5, PKNOX1, TSSK4, GAPDH, KMT2C, HNF1B, ZNF217, ZNF436, ETS1, POGZ, RING1, RNF2, DYRK1B, MAFK, ARIH2, RUNX1, PLK3, CSNK2A1, DVL2, STAT3,
DYRK1A, KLHL20, PAX5, SAE1, TRIM24, CREB1, RNF39, SKP1, TP63, LCOR, USP39, PIAS4, ZNF24, FOXP1, CSNK1E, GLI2, TFDP1, SYVN1, MAPKAPK2, EIF2AK2, HHEX, TGFBR2, ATF3, ZBTB7A, DNMT3B,
DMTF1, PROX1, ZMIZ1, TRIM59, MAP3K7, L3MBTL1, EN1, KAT6A, SPI1, CSNK1A1, CDK8, MAPK7, MAP3K1, ZNF451, RPS6KA1, PSMD11, HSD11B2, STAT6, KMT2E, MGA, PRDM2, KDM1A, BMI1, TRIM22, IKZF1,
KDM5B, COP1, CREM, MAPKAPK5, EP400, KAT8, BAZ2B, KLF3, STAT5A, TRIM27, ETS2, EMX1, PCGF6, ELF2, HINFP, ZEB2, EGR1, GPATCH8, LNX2, PRKD1, SATB1, ELK1, ADH1B, VAT1, AURKA,
IKZF2, PRKG1, ZNF366, RREB1, SUV39H1, CUL9, CAMK2A, UHRF1, PTK2, ZFYVE9, ZNF148, SGK1, RPS6KA5, NFATC1, KAT5, PSMD6, HIPK2, RAX, TGFBR1, MAPK8, KLF6, CDC5L, SIX3, ELF4, MECOM,
TP53RK, TBX2, CDK2, PLAGL1, CBX8, HIPK3, ZNF219, CHEK2, CEBPA, ZNF512B, MSL2, STK11, MTOR, MKNK1, HSF1, LHX2, PRKCA, PCGF2, BMX, BMPR2, PRMT3, MUL1, PHC1, IKBKB, KMT2A,
RNF20, RYK, COPS2, SNAI1, MYBL2, FOS, ZBP1, PDX1, BARD1, PRKDC, CSNK2A3, VSX2, RFX3, RNF111, GSK3A, TP53, TP73, CSNK2A2, ATF4, SMARCA5, CUL4A, EGFR, CBX2, CEBPB, CILK1,
CHD8, TGIF1, MAFG, PRKCD, MTA2, RNF128, SUZ12, SP1, ATF2, MYBL1, HIPK1, RPS6KA2, MTA1, CASP8AP2, ATF1, MAPK11, SCMH1, STK4, ELK3, KLF8, APTX, PBK, CBX4, KAT6B, NKX2-1,
RDH13, ZNF92, MEIS1, PCGF3, TRIM8, RUNX2, ATR, SP3, CDK6, TRIM11, MSX1, MTF2, NCOR1, H1-3, TRIM39, BTBD2, LYN, ZFPM1, AKT1, AURKB, COPS4, EPHA3, PLK1, PATZ1, SRPK1,
MYB, KAT7, MYCBP2, DDIT3, ING4, TERF2IP, CHD4, ATF6, CBX6, TNK2, CDX2, RELA, RNF125, CDK7, DAPK1, BTK, ZHX1, IKZF4, PASK, KDM4C, RCOR1, CREBZF, TRIB1, PHC2, ZNF35,
TEC, GPS1, CHD3, CTBP2, FOXO3, BCL6, BACH1, PML
